# autosomal dominant Emery-Dreifuss muscular dystrophy 4

Organism: Caenorhabditis elegans
Source: Alliance of Genome Resources disease annotations
Evidence codes: IEA electronic annotation

An Emery-Dreifuss muscular dystrophy that has material basis in an autosomal dominant mutation of the SYNE1 gene on chromosome 6q25.2.

Associated genes (1):
- anc-1 (Calponin-homology (CH) domain-containing protein;KASH domain-containing protein;Nuclear anchorage protein 1): implicated via orthology, IEA based on SYNE1 (Hsa), Syne1 (Mmu)

Identifier: DOID:0070249
Synonyms: EDMD4; Emery-Dreifuss muscular dystrophy 4; Emery-Dreifuss muscular dystrophy 4 with variable features
Parent terms: is a autosomal dominant disease; is a Emery-Dreifuss muscular dystrophy
